sodium-dependent phosphate transport
Pseudomonas aeruginosa PAO1, Gene Ontology annotations

The directed movement of phosphate into, out of or within a cell, or between cells, by means of some agent such as a transporter or pore, by a mechanism dependent upon sodium ions.

Identifier: GO:0044341
Parent terms: is a phosphate ion transport
Aspect: biological process
Evidence codes: IEA electronic annotation

Genes annotated directly (2):
- PA4822 (hypothetical protein): involved in, IEA
- PA5473 (hypothetical protein): involved in, IEA
